Compound: PD183134
Species: Homo sapiens
Database: Probes & Drugs

Targets (11):
- HDAC5 (histone deacetylase 5): biochemical pActivity 7.12
- HDAC10 (histone deacetylase 10): biochemical pActivity 7.12
- HDAC3 (histone deacetylase 3): biochemical pActivity 7.12
- HDAC2 (histone deacetylase 2): biochemical pActivity 7.12
- HDAC8 (histone deacetylase 8): biochemical pActivity 7.12
- HDAC7 (histone deacetylase 7): biochemical pActivity 7.12
- HDAC1 (histone deacetylase 1): biochemical pActivity 7.12
- HDAC4 (histone deacetylase 4): biochemical pActivity 7.12
- HDAC9 (histone deacetylase 9): biochemical pActivity 7.12
- HDAC6 (histone deacetylase 6): biochemical pActivity 7.12
- HDAC11 (histone deacetylase 11): biochemical pActivity 7.12
